Gene set: GOBP_RESPONSE_TO_REDOX_STATE
Species: Homo sapiens
Database: MSigDB 2026.2.Hs, GO biological process
Description: response to redox state
Exact source: GO:0051775

Members (11):
ADH5, ARHGDIB, BMAL1, CLOCK, FKBP1B, GLRX2, NPAS2, RNF7, RYR2, SELENOS, SIRT2
